Compound: Cefradine
Species: Homo sapiens
Database: Probes & Drugs

Targets (13):
- ADORA3 (adenosine A3 receptor): biochemical pActivity 4.57
- DACA: inhibitor; drug target
- DACB: inhibitor; drug target
- DACC: inhibitor; drug target
- FTSI: inhibitor; drug target
- MRCA: inhibitor; drug target
- MRCB: inhibitor; drug target
- MRDA: inhibitor; drug target
- NR1I2 (nuclear receptor subfamily 1 group I member 2): biochemical pActivity 4.66
- PGR (progesterone receptor): biochemical pActivity 4.66
- PTGS2 (prostaglandin-endoperoxide synthase 2): biochemical pActivity 5.13
- SLC15A1 (solute carrier family 15 member 1): cellular pActivity 5.01
- SLC15A2 (solute carrier family 15 member 2): cellular pActivity 4.26
